Disease: Melanocortin 4 Receptor Deficiency
Species: Homo sapiens
Database: DisGeNET, all sources
UMLS: C4054546
Class: Finding

Score 0.1 to 0.3 (24):
RERE, BBS1, BBS2, BBS4, LDLR, MECP2, PMS2, TUB, PLA2G6, DNAH11, ABCC9, AUTS2, TRAPPC3, BBS9, PIGX, ASXL2, NSD1, EHMT1, SPG11, CEP19, TANGO2, BBS5, BBS12, ZDHHC24
